Organism: Homo sapiens
Source: miEAA, NPInter mature

microRNAs (16):
- hsa-miR-16-2-3p
- hsa-miR-192-3p
- hsa-miR-195-3p
- hsa-miR-215-5p
- hsa-miR-302c-3p
- hsa-miR-324-3p
- hsa-miR-337-3p
- hsa-miR-369-3p
- hsa-miR-4282
- hsa-miR-466
- hsa-miR-513a-3p
- hsa-miR-582-3p
- hsa-miR-640
- hsa-miR-655-3p
- hsa-miR-664a-3p
- hsa-miR-892a

microRNA set: MYO6
